Organism: Homo sapiens
Source: DSigDB
Evidence: PubChem bioassay activity

Targets (4):
- ABCB1 (ATP binding cassette subfamily B member 1)
- CYP2D6 (cytochrome P450 family 2 subfamily D member 6 (gene/pseudogene)): Potency 6.3096 uM
- HTT (huntingtin)
- CYP1A2 (cytochrome P450 family 1 subfamily A member 2)

Compound: Prestwick_892
